Gangliosidosis
Homo sapiens, Harmonizome dataset DISEASES Text-mining Gene-Disease Association Evidence Scores 2025

Set type: disease
Association: gene-disease associations from automated text-mining of biomedical literature
Measurement: association by text-mining

Genes (396):
GM2A, GLB1, OGA, NPC1, ETFA, CTSA, UGCG, GALC, PSAP, GLA, NPC2, NAGLU, NEU1, GALNS, SMPD1, CLN3, SGSH, ARSA, IDUA, PPT1, CLN6, ASAH1, HEXB, GBA2, HGSNAT,
SUMF1, CLN5, IDS, HEXA, SNCA, NAGA, HHEX, CLN8, MCOLN1, TFEB, GUSB, TPP1, CTSD, MAN2B1, CHIT1, LAMP1, ARSB, HEXD, SPTLC1, FUCA1, SMN2, SPG11, NEU4, CFTR, SPTLC2,
ATP13A2, SMN1, HBB, SPTLC3, CCL3, SI, MGAM, MFSD8, SLC17A5, LAMP2, MANBA, ARSG, HTT, SPHK1, GNS, UGT8, NEU3, DNAH8, GFAP, FA2H, CTSB, B4GALT6, APP, PMM2, DNAJC5,
PANK2, MAN2C1, ASPA, CTSS, CERS1, B3GALT4, GRN, ITPR1, ERF, POLG, ATP7B, APTX, AIF1, KCTD7, SQSTM1, TLCD3B, GLB1L3, ZFYVE26, ST3GAL5, B4GALNT1, ST3GAL2, SPHK2, ALB, S1PR3, MAG,
SOD1, FUCA2, APOE, WDR45, CERK, VPS16, MBP, PLA2G6, CTNS, GJC2, GNPTAB, PANK1, SUOX, NEU2, BTD, GDF1, MECP2, GJB2, GAMT, SCARB2, EIF2B2, SMPD2, A4GALT, CACNA1A, VAC14,
IGF2R, SETX, CD68, CANX, PSEN1, DDC, PLP1, BCKDHB, MTOR, PRKN, GPNMB, M6PR, SNX14, KDSR, TARDBP, PACS2, BRCA1, GBE1, SAMD8, FMR1, SPAST, PRNP, TMEM106B, NES, IL1B,
NGLY1, S1PR2, POLR3B, BECN1, LAMA2, DMD, CERT1, CTSF, CERS2, ACTB, B4GALT5, SPTSSA, PLEKHA8, S1PR5, VPS11, GCDH, AGA, HYAL1, L2HGDH, SGPL1, PAH, CTBS, REPS1, A3GALT2, POLR3A,
CERS3, ENGASE, OAT, MOGS, VPS33A, MAPT, SMPDL3B, PSAPL1, CP, SORT1, ST8SIA1, RBFOX3, TUBB4A, GDNF, MSANTD3-TMEFF1, LRRK2, SLC52A2, TREM2, TFRC, HSPA4, TNF, CCL2, SPTSSB, TMEFF1, FXN,
GAA, CHMP2B, KCNC3, SACS, CERS5, PINK1, KMT2B, GNPTG, GLB1L2, KIF1A, CD4, ITPR3, SNCB, FOXG1, S1PR4, VDAC1, INS, ASAH2, F9, ATXN7, PTGDS, NGF, PXDNL, ARSL, PXDN,
BDNF, CCL18, UBE3A, GABBR1, CYP27A1, ATG7, ATG5, PSEN2, SYN1, CLRN1, NDEL1, SPAM1, ACER1, DYM, CCL4, SPTBN2, GLTP, GAPDH, HEPACAM, EXOSC3, FCER1G, B3GNT5, AKT1, ACER2, BRCA2,
EIF2B5, RPE65, REEP1, FBXO7, APOB, EXTL3, SPG7, IRF2BPL, KLF4, DEGS1, HSPA9, ELN, SOX2, PLA2G15, CALB1, ACADM, PLD4, CCDC163, ALS2, SLC52A3, EGF, SH3TC2, B3GALNT1, MAP1B, KIAA0319L,
VAMP2, SERPINA1, VCP, LIPA, INSR, CLCN7, CEP290, FIG4, GNE, TFE3, CASP3, VPS13C, C9orf72, CAPN8, GRAMD2A, TMEM192, HIBCH, CKM, TH, RAB5A, CERS6, MTHFR, IL6, MFN2, EXTL2,
VPS35, CNP, SMPD3, CKMT1B, PARK7, MCOLN2, CERS4, CHSY1, VAPB, ALDH5A1, CKMT2, CD8A, B3GALT1, COASY, CKB, MAP1S, UCHL1, CAPN5, OTC, TPCN2, CYCS, HLCS, ARSK, CD1D, LDLR,
GTPBP2, GABARAPL1, OS9, GABARAPL2, ST3GAL3, CALR, NAGS, EPG5, SLC19A3, PEX6, MMACHC, PCDHGA10, CD34, DCAF17, ATF6, ST8SIA3, RYR1, MAP1A, TBCK, DDHD1, TGFB1, YWHAQ, ATL1, FAH, EIF2B4,
SEL1L, TYR, APOBEC1, MYH7, ENPP7, SYN2, TP53, GAL3ST1, IL1A, CXCL5, B3GALT2, SLC66A1, CTSL, PCSK9, MYC, CCDC69, KCNA3, SLC6A8, GABARAP, PMPCA, TLR4, MCCC2, EPHA8, HSPA5, HSPA8,
TMEFF2, SYT7, C19orf12, LGALS3, AFG3L2, PLD3, FGF2, HPRT1, SLC22A5, RAB3GAP1, PEX16, AFP, COQ8A, PSMA7, NPDC1, OLIG2, GOSR2, SGCE, DHCR7, SLC36A2, HSP90AB1
